Organism: Homo sapiens
Source: Enrichr library COVID-19 Related Gene Sets 2021
Set type: gene sets from coronavirus studies: infection signatures, host interactors and screen hits
Resource: https://maayanlab.cloud/covid19/

Genes (477):
A2M, ABI3, ACOT7, ADAP2, ADAR, ALDH18A1, ALDH1A2, ANLN, AOAH, APBB1IP, APOBEC3A, APOBEC3C, APOBEC3F, APOBEC3G, APOBEC3H, APOL2, APOL6, AQP5, AQP9, ARAF, ARHGAP17, ARHGEF6, ASPHD2, ASS1, AURKA,
AZU1, BCL2L11, BIRC3, BIRC5, BRCA2, BUB1, C1S, C2CD4B, C3, CARD11, CBLB, CCL5, CCL8, CCNA2, CCNB2, CCND2, CCNF, CCR2, CCR5, CCR7, CCR9, CD160, CD180, CD2, CD247,
CD27, CD28, CD7, CD84, CD86, CDC20, CDC42EP1, CDC42SE1, CDC45, CDCA5, CDCA8, CDK17, CDT1, CDYL2, CEACAM5, CEACAM6, CENPN, CENPT, CEP55, CHAF1B, CHST11, CHST12, CHST15, CKAP4, CMA1,
CMKLR1, CMPK2, CNP, COCH, COL1A2, COL3A1, CORO1A, CPM, CRTC3, CSF2RB, CTLA4, CTPS1, CTSH, CXCL10, CXCL11, CXCL13, CXCL9, CXCR3, CYBRD1, CYP2S1, CYTIP, DDR2, DDX60, DENND1C, DHX34,
DHX58, DLEU7, DLGAP5, DPP4, DSE, DTL, ECM1, EDEM1, EFTUD2, EIF2AK2, ENPP2, EPS15L1, EPS8, EPSTI1, ERAP1, ERP27, ESCO2, EZH2, F13A1, F2R, FANCI, FASLG, FBXO30, FBXO5, FGD6,
FKBP5, FLRT2, FLT3, FN1, FOXM1, FOXP3, FPR3, FRMD8, FSCN1, FYN, GAL, GALNT7, GBP6, GFI1, GGT5, GIMAP1-GIMAP5, GIMAP4, GIMAP6, GIMAP8, GINS1, GIT2, GJB2, GNA12, GNA13, GNA15,
GNG2, GNLY, GNPDA1, GNS, GPC1, GPR157, GPR171, GPRC5A, GRAMD1B, GRAMD4, GRAP, GSK3A, GZMA, GZMB, GZMK, GZMM, HAVCR2, HELB, HELZ2, HERC5, HERC6, HGF, HHIPL1, HIRA, HPSE,
HRH2, HSDL1, HTRA1, ICOS, IDH2, IFI16, IFI27, IFI44, IFI44L, IFI6, IFIH1, IFIT1, IFIT1B, IFIT3, IFIT5, IGFBP3, IGFBP7, IGLL5, IL10, IL10RA, IL12RB2, IL15RA, IL18R1, IL21R, IL2RB,
IMPDH1, INTS7, IRAK1, IRF7, ISG15, ITGA5, ITK, JAK3, KCNIP3, KCNK13, KIF18B, KIF23, KIF2C, KLHDC7B, KLRC3, KLRD1, KNTC1, LAD1, LAMP1, LAMP3, LCK, LHFPL2, LILRA1, LIN54, LIPG,
LMX1A, LPAR5, LPCAT1, LPCAT3, LRP8, LRRC8C, LRRN4, LSP1, MAFB, MAGT1, MALL, MARCKSL1, MCFD2, MCM10, MCM4, MCM6, MCMBP, MDM2, MELK, MFSD12, MGP, MKI67, MOV10, MPEG1, MPP1,
MRAS, MS4A6A, MTA2, MTMR4, MTPAP, MUC1, MUC12, MX1, MX2, MYADM, MYBL2, MYD88, MZB1, NCAPD2, NCAPG2, NCAPH, NCKAP1L, NCOA4, NDRG1, NFE2L3, NKG7, NMU, NNT, NOTCH1, NPC1,
NREP, NRP1, NUF2, NUP205, OAS1, OAS2, OAS3, OASL, ODC1, OLFML2B, OLFML3, P2RY10, P2RY8, PADI2, PANK3, PARP10, PARP15, PARP9, PARVB, PCOLCE2, PCTP, PDCD1LG2, PDE4D, PDE7A, PDPN,
PIK3CG, PIK3R5, PITPNM2, PLA2G2D, PLA2G4C, PLA2G7, PLBD2, PLD3, PLK4, PLXNC1, PML, PPFIBP2, PPP1R16B, PREP, PRF1, PRKCH, PRKCQ, PROSER1, PRPS2, PRTN3, PSAT1, PTGIR, PTPN7, PTPRE, PVRIG,
PYHIN1, RAB35, RAB3IL1, RAB8B, RACGAP1, RAI14, RAP2A, RASA4, RASD1, RDH12, RELB, RGL1, RHBDL3, RIGI, RNF185, RNF26, RPS15A, RRM2, RSAD2, RUNX3, SACK1D, SAMD4A, SAMD9, SAMHD1, SCN1B,
SDC3, SEC23A, SEC23IP, SEC24D, SEC61A1, SELL, SELPLG, SERPINB9, SFTPB, SGK1, SGPL1, SGPP1, SH2B3, SH2D1A, SH2D2A, SH2D3C, SHCBP1, SIGLEC14, SIRAL2, SIRPG, SLA2, SLAMF6, SLAMF8, SLC15A4, SLC16A10,
SLC1A3, SLC20A1, SLC22A31, SLC23A2, SLC29A3, SLC2A5, SLC2A6, SLC35A4, SLC35F6, SLC36A1, SLC38A5, SLC38A7, SLC39A14, SLC39A8, SLC40A1, SLC43A1, SLC43A2, SLC46A2, SLC47A1, SLC7A5, SLC7A8, SLC9A9, SLFN5, SMOX, SMU1,
SNN, SNX19, SRC, ST3GAL5, ST8SIA4, STARD13, STARD8, STAT1, SULF2, SUSD1, SYN1, TACC3, TAP1, TCF19, TCF7, TCP11L1, THBD, TIGIT, TIMP3, TLR4, TLR6, TM4SF1, TMEM106A, TMEM140, TMEM176A,
TMEM176B, TMEM184B, TMEM184C, TMEM255A, TMEM37, TMEM62, TNFRSF11A, TNFRSF17, TNFRSF1B, TNFRSF21, TOP2A, TOR1B, TPCN1, TPP1, TRAFD1, TRAIP, TREM2, TREML2, TRIM5, TTC39C, TTK, TTYH2, TTYH3, TXNDC5, UBASH3A,
UBE2Q2, UBIAD1, UBP1, UHRF1, USP18, USP38, VANGL2, VCPIP1, VDR, VSIG4, WIPF1, WIPI1, XAF1, ZBP1, ZBTB32, ZC3H12D, ZEB1, ZFP36L1, ZFP36L2, ZMAT3, ZNF100, ZNF101, ZNF417, ZNF586, ZNF695,
ZP3, ZW10

Gene list: Top 500 up genes for SARS-CoV-2 infection in Rhesus macaques at Group 2 dose in Bronchoalveolar Lavage at 7 DPI from GSE156701
Study: GSE156701
